Curated Gene Ontology annotations of one organism
Evidence codes: ISS sequence or structural similarity

mitochondrial inner membrane (cellular component, GO:0005743)
- MT-CYB (Cytochrome b): located in, ISS

Organism: Aphelocoma coerulescens
